Gene set: SPI1_ENCODE
Species: Homo sapiens
Database: Enrichr library ENCODE and ChEA Consensus TFs from ChIP-X
Set type: target genes near binding peaks of a transcription factor in ChIP experiments

Genes (1540):
ABCA7, ABCB7, ABCE1, ABCG1, ABHD11, ABI1, ABRACL, ABRAXAS2, ABT1, ACAA1, ACBD5, ACCS, ACSL4, ACSM3, ACTN4, ACTR2, ACTR3, ACYP2, ADAT3, ADD1, ADGRG5, ADPRM, ADPRS, ADRB2, AFG2B,
AFTPH, AGA, AGK, AGPAT1, AGPAT2, AHCYL2, AIDA, AIP, AK8, AKAP10, AKAP17A, AKIRIN1, ALKBH8, ALOX5AP, ANAPC10, ANAPC15, ANGPTL5, ANKLE1, ANKRD13A, ANKRD2, ANKRD24, ANKRD28, ANKRD34A, ANLN, ANP32A,
ANP32B, ANTXR2, AOPEP, AP1B1, AP1S2, AP2A1, AP3S1, AP4E1, AP4M1, APBB1IP, APH1A, APLF, APOBEC2, APOBR, APOC2, APOC4, APOC4-APOC2, APPL2, AQR, ARF6, ARFRP1, ARHGAP12, ARHGAP25, ARHGAP9, ARHGEF12,
ARHGEF2, ARHGEF40, ARID3B, ARID5A, ARL16, ARL2BP, ARL5A, ARL6IP1, ARMC5, ARPC2, ARPC3, ARPC4, ARPC4-TTLL3, ARPC5, ARPP19, ARRB2, ARSB, ASAP2, ASB7, ASL, ASPHD2, ASXL2, ATAD2B, ATG12, ATG16L2,
ATG5, ATL1, ATOSA, ATOSB, ATP13A1, ATP1A1, ATP2A3, ATP5F1E, ATP6V0A1, ATP6V0B, ATP6V0D1, ATP6V0E1, ATP6V1D, ATPSCKMT, AVPR2, AXDND1, AZI2, B2M, B4GALT6, BACC1, BANF1, BAZ1A, BBIP1, BBS10, BBS4,
BCAN, BCL10, BCL2A1, BCL2L11, BET1L, BICD2, BICDL1, BIRC2, BIRC3, BLOC1S6, BLTP2, BNIP2, BNIP3L, BOD1, BRIX1, BRK1, BROX, BSPRY, BTBD10, BTBD19, BTG1, BTK, BTN2A3P, C14orf93, C16orf54,
C1orf122, C1QTNF2, C1RL, C1RL-AS1, C5orf63, C8orf44, C8orf44-SGK3, CAB39, CAGE1, CAHM, CAMKK2, CAMKV, CAMLG, CAMP, CAP1, CARD19, CARD9, CASP2, CASTOR1, CATSPER2, CATSPER2P1, CBL, CBLL1, CBLN3, CBR4,
CBX3, CCAR2, CCDC121, CCDC126, CCDC13, CCDC137, CCDC18, CCDC59, CCDC69, CCDC83, CCDC88B, CCL22, CCL4, CCNG1, CCNI, CCNYL1, CCT5, CCZ1, CD14, CD300A, CD33, CD37, CD46, CD52, CD53,
CD59, CD79B, CD84, CD99L2, CDC14A, CDC26, CDC42, CDK11A, CDK11B, CDK5RAP3, CDK7, CDKL3, CDKN2AIP, CDV3, CEACAM21, CENPO, CENPP, CEP126, CEP135, CEP20, CEP55, CEP68, CFAP20, CFAP263, CFL1,
CFLAR-AS1, CFP, CHD2, CHD9, CHEK2, CHML, CHMP1B, CHPF2, CHTF8, CIB1, CKAP2, CKB, CLASRP, CLC, CLECL1, CLINT1, CLNK, CLP1, CLTA, CLTB, CMAHP, CMC1, CMTR2, CNN2, CNOT1,
CNOT10, CNOT8, CNPPD1, CNPY3, CNR2, CNST, COG8, COMMD3, COMMD3-BMI1, COMMD8, COMT, COPS7A, COPS7B, COQ8A, CORO1A, CORO1C, COX14, COX16, COX20, COX6A1, CPEB2, CPED1, CPNE8, CPQ, CRADD,
CRCP, CREB3, CRIP3, CSNK1A1, CSNK1G2, CTBS, CTCF, CTDNEP1, CTSB, CTSS, CTSZ, CTTN, CTTNBP2NL, CUEDC1, CUL3, CUL7, CWC22, CXCR3, CYTH4, DALRD3, DAZAP1, DCAF12, DCAF13, DCAF16, DCLRE1C,
DCP2, DCTN5, DDI2, DDOST, DDX11, DDX18, DDX21, DDX3X, DELE1, DENND1B, DENND4B, DEPDC5, DET1, DGUOK, DHDDS, DHX36, DHX8, DIXDC1, DMWD, DNAAF19, DNAAF5, DNAJB11, DNAJB13, DNAJB9, DNAJC13,
DNAJC5, DNASE2, DNTTIP1, DOC2GP, DOCK11, DOCK2, DOCK4, DOK3, DOP1A, DPEP2, DPH6, DPY19L3, DQX1, DRC3, DSC2, DSCR9, DTX1, DUSP16, DUSP22, DUSP5, DYNC1I1, DYNLL1, DYNLRB2, DYNLT2, DYNLT4,
E2F1, E2F4, EAPP, ECHDC1, EEF1B2, EEF2K, EEIG2, EFCAB11, EFCAB14, EFHD2, EFTUD2, EHBP1L1, EIF1AD, EIF2B5, EIF2S1, EIF3M, EIF4A1, EIF4E2, EIF4ENIF1, EIF5, EIF5A, EIF6, EIPR1, ELF1, ELF4,
ELF5, ELMO1, ELOVL1, ELP2, ELP5, EMC3, EMG1, EMP3, ENO1, ENO1-AS1, ENO4, ENTR1, ENY2, EP300, EPB41L1, EPHB6, EPHX3, ERBB2, ERCC5, ERF, ERMARD, ERP29, ESCO1, ESYT1, ETAA1,
ETV1, ETV6, EXOC2, EXOC3L1, EXOC7, EXOC8, EXOSC9, F2R, FAF1, FAM110A, FAM120A, FAM120AOS, FAM120B, FAM13B, FAM167B, FAM204A, FAM220A, FAM32A, FAM50B, FANCF, FAU, FBXL12, FBXL9P, FBXO21, FBXO28,
FBXO34, FBXO38, FBXO48, FBXW7, FCAR, FCRL5, FEN1, FERMT3, FGD2, FKBP2, FLII, FLJ36777, FNTA, FRAT2, FSCN1, G2E3, GABARAP, GABPB1, GABPB1-IT1, GALE, GALK1, GALNT6, GALNT7, GAS5, GATAD1,
GBF1, GBGT1, GCC2, GCNT2, GDE1, GDPGP1, GGA1, GHRL, GIMAP6, GIT2, GLB1, GLIPR1, GLT8D1, GM2A, GMIP, GMPPB, GNAI2, GNAI3, GNB1, GNL2, GOLGB1, GOLIM4, GON7, GORASP2, GPA33,
GPATCH2L, GPATCH4, GPN1, GPN2, GPNMB, GPR108, GPR132, GPR137B, GPR19, GPR31, GRK3, GSDMD, GTF2F2, GTF2H1, GTF2IRD1, GTPBP10, GTPBP4, GUSB, H4C5, HAAO, HADHA, HADHB, HAPLN4, HAVCR2, HAX1,
HCLS1, HCST, HDAC2, HDDC2, HEBP2, HELQ, HEPH, HERC1, HERPUD1, HEXA, HEXA-AS1, HEXB, HGS, HIGD2A, HIGD2B, HIP1, HMGA1, HMGB1, HMGN2, HNRNPA0, HNRNPA2B1, HNRNPC, HNRNPH1, HNRNPK, HNRNPUL2,
HNRNPUL2-BSCL2, HOOK3, HPS5, HPSE, HSCB, HSD17B12, HSD3BP4, HSPA8, HSPD1, HSPE1, HSPE1-MOB4, HSPH1, HTT, HTT-AS, ICAM1, ICAM4, ICE1, ID3, IDH2, IER5, IFIH1, IFNAR1, IFNGR1, IFT122, IK,
IKBKB, IKBKE, IKBKG, IKZF3, IKZF4, IL10, IL18BP, IL40, IL6R, IL7R, IMMP2L, INCENP, ING2, INPP5D, INSIG1, INTS4, IPCEF1, IQGAP1, IQGAP3, IRAG2, IRAK1, IRAK4, IRF1, IRF2BPL, IRF7,
ISCU, ISG20L2, ISL2, IST1, ITFG2, ITGA2B, ITGAL, ITGAM, ITGAV, ITPR1, ITPR2, IVNS1ABP, JPX, KAT5, KBTBD8, KCNC1, KCNQ5, KCNS2, KCTD19, KDM1B, KDM4B, KHNYN, KIAA0586, KIF18B, KIF3B,
KIF5B, KLHL27, KLHL28, KNTC1, KPNA4, KRABD4, KRCC1, KREMEN2, KRT13, LAMP1, LAMTOR2, LAPTM4A, LAPTM5, LARS1, LAT2, LCMT2, LCP1, LCP2, LEKR1, LFNG, LGALS8-AS1, LGR5, LILRA2, LILRA4, LILRA5,
LINC00265, LINC00486, LINC00518, LINC01465, LINC01590, LINC01816, LINC02870, LINS1, LLPH, LMBRD2, LOC100289495, LOC100379224, LOC100505549, LOC100506136, LOC100506713, LOC100506801, LOC100507194, LOC284865, LOC286367, LOC389247, LOC644961, LOC646626, LOC648691, LOC729966, LPGAT1,
LRP10, LRRC25, LRRC36, LRRC8E, LRRK1, LSP1, LTAP1, LTB4R2, LTC4S, LY6K, LY75, LY75-CD302, LYL1, LYN, LYSMD1, LYST, M6PR, MADD, MAFG, MAFG-AS1, MAGEH1, MAK, MAN2B1, MAN2C1, MAP10,
MAP3K14, MAP3K21, MAP3K8, MAP4K5, MAPDA, MAPRE1, MARCHF6, MARK2, MATCAP2, MAZ, MBD4, MBNL1, MBTD1, MCCC1, MCL1, MCM3AP, MCM5, MCM7, MCM8, MCUB, MED1, MED15, MED30, MED8, MEIS2,
MEMO1, METAP1, METTL25, METTL25B, MFN2, MFNG, MFSD6, MGAT2, MGC16275, MGC72080, MICAL1, MICOS10, MICOS10-NBL1, MICU2, MINDY1, MIR1207, MIR1281, MIR139, MIR142, MIR153-1, MIR191, MIR223, MIR3150A, MIR3150B, MIR3155A,
MIR3155B, MIR3160-1, MIR3160-2, MIR320A, MIR3655, MIR3656, MIR3684, MIR425, MIR4434, MIR4453, MIR4453HG, MIR4513, MIR4519, MIR4530, MIR4536-1, MIR4651, MIR4657, MIR4687, MIR4703, MIR4706, MIR4734, MIR4736, MIR4738, MIR4747, MIR4797,
MIR548AD, MIR604, MIR611, MIR718, MIR9-1, MIRLET7I, MIS18BP1, MKLN1, MLEC, MLKL, MLXIP, MMD, MNDA, MNT, MOB1B, MORC3, MORN1, MPDU1, MPPE1, MPV17, MPZL3, MRPL1, MRPL18, MRPL49, MRPS18C,
MS4A13, MS4A6A, MSANTD2, MSL2, MSL3, MTF1, MTIF3, MTMR14, MYBBP1A, MYD88, MYDGF, MYG1, MYH15, MYH9, MYL6, NAAA, NAGA, NAIF1, NBR1, NCAPG, NCAPH, NCEH1, NCF2, NCF4, NCKAP1L,
NCKIPSD, NDC1, NDUFA13, NDUFA2, NDUFAF3, NDUFB9, NDUFS1, NECAP2, NEK8, NETO2, NFE2L2, NFIC, NFKB1, NFKB2, NFKBIA, NFKBIE, NFYC, NGDN, NHLRC4, NHP2, NIBAN1, NIBAN3, NIP7, NKG7, NLN,
NLRC4, NME6, NMRK1, NOL6, NOL8, NOP16, NPBWR2, NPFF, NPM2, NR1D2, NR2F2, NRBF2, NSUN2, NTS, NUCB1, NUDCD1, NUDT17, NUDT22, NUP153, NUP155, NUP35, NUP42, NUSAP1, OAS3, OAZ1,
OCSTAMP, ODAD1, ODAD4, OIP5, OMA1, OPRL1, OR10J3, OR2AE1, OR51B5, ORAI2, ORAI3, ORMDL2, OS9, OSBPL11, OSTF1, OTULIN, OXLD1, PABPC1, PACC1, PAFAH1B2, PALB2, PALD1, PANK2, PAQR7, PARP8,
PARVG, PASK, PATZ1, PAXBP1-AS1, PBX2, PCBP1, PCBP1-AS1, PCDH12, PCED1A, PCED1B, PCF11, PCGF2, PCK2, PCM1, PCNP, PDIA3, PDIK1L, PDLIM2, PDXK, PEA15, PEAK3, PEX26, PEX7, PFDN5, PGAP3,
PGGT1B, PGK1, PGS1, PHACTR4, PHB2, PHEX, PHF14, PHF2, PHF20, PHF23, PHOSPHO1, PHTF1, PICALM, PIGM, PIK3AP1, PIK3CA, PIK3CD, PIK3CD-AS1, PIK3CG, PIK3R2, PIK3R5, PIP5K1B, PKIB, PLAGL1, PLCB2,
PLEC, PLEK, PLEKHG1, PLEKHO2, PLSCR1, PMFBP1, PML, PMPCA, PNP, POC5, PODXL2, POLD4, POLR2G, POLR3D, POLR3GL, POMP, PON2, POR, PPARA, PPCS, PPFIBP2, PPIB, PPIL2, PPM1D, PPM1F,
PPM1J, PPP1R12C, PPP1R15A, PPP1R16B, PPP1R37, PPP1R7, PPP1R9B, PPP3CA, PPP3CA-DT, PPP3R1, PPP4R3B, PRAME, PRDM1, PRIM2, PRKAB1, PRKAR1A, PRKAR1B, PRKCD, PRKD2, PRMT7, PROCA1, PROS1, PROX1, PRPF4, PRPF40B,
PRR14L, PRUNE1, PSAP, PSD4, PSEN1, PSMB3, PSMB8, PSMD7, PSTPIP2, PTBP3, PTPN1, PTPN2, PTPN23, PTPRC, PTRHD1, PURB, PUS1, PUS7L, PYCARD, QKI, QPCTL, QSER1, QSOX1, RAB11FIP1, RAB1B,
RAB21, RAB3GAP2, RAB40C, RAB5A, RAB5C, RAB7A, RAB8A, RABGEF1, RAC1, RAC2, RAD1, RAD51, RAD52, RALA, RALB, RANBP1, RAP2B, RASA3, RASGRP2, RASGRP4, RASSF2, RB1, RB1CC1, RBBP4, RBBP5,
RBM34, RBM38, RBM4B, RBSN, RCAN1, RCC2, RDH10, REEP5, REL, RER1, RETREG2, RFC5, RFTN1, RGL1, RGL2, RGS14, RGS19, RGS2, RHOG, RIC1, RIC8A, RILPL1, RILPL2, RIMOC1, RINL,
RINT1, RIOK1, RMI1, RNASE6, RNASEK, RNASEK-C17orf49, RNF10, RNF111, RNF13, RNF168, RNF169, RNF170, RNF20, RNF4, RNF44, RNF5P1, RP2, RPAP3, RPE, RPL17, RPL17-C18orf32, RPL22, RPL23, RPL27, RPL27A,
RPL28, RPL36A, RPL36A-HNRNPH2, RPL36AL, RPL37, RPL37A, RPL4, RPL41, RPL7, RPRD2, RPS11, RPS13, RPS15, RPS19, RPS21, RPS25, RPS3, RPS3A, RPS6, RPS6KA3, RPS6KC1, RRM2B, RRP12, RRP7A, RSL1D1,
RSL24D1, RTCA, RTN4, RUFY1, RUNX1, RUNX1-IT1, S100A11, S100A5, S100B, S100PBP, S1PR4, SACM1L, SAMD8, SAMD9L, SAMSN1, SARNP, SART3, SCAF11, SCAMP1, SCAMP4, SCFD2, SCIMP, SCN5A, SCNM1, SCO1,
SCRT2, SDHAF1, SDHAF3, SDHD, SDS, SEC63, SELPLG, SENP7, SEPTIN1, SERINC1, SERPINF1, SERTM2, SF1, SFRP4, SFT2D1, SGTA, SGTB, SH2B3, SH2D3C, SH3BGRL3, SH3BP1, SH3TC1, SHOC2, SHQ1, SIGLEC10,
SIGLEC6, SIK3, SIN3A, SIPA1L3, SIRAL2, SIRPB1, SIRT6, SIT1, SIX3, SKP2, SLAMF7, SLC12A4, SLC15A3, SLC16A6, SLC17A5, SLC17A9, SLC22A15, SLC25A15, SLC25A25, SLC25A32, SLC25A35, SLC2A5, SLC2A6, SLC30A5, SLC30A6,
SLC39A13, SLC39A6, SLC43A2, SLC44A2, SLC67A1-AS, SLC6A12, SLC7A6OS, SLX4, SMAD2, SMARCA2, SMARCA4, SMARCAL1, SMARCD2, SMCR8, SMG7, SMG7-AS1, SMIM15, SMUG1, SNAP23, SNN, SNORA11B, SNORA21, SNORA3A, SNORA80B, SNORD15A,
SNORD16, SNORD18A, SNORD35B, SNORD58A, SNORD58B, SNORD74, SNRPD2, SNX10, SNX8, SOCS4, SORBS3, SP100, SP110, SP140L, SPA17, SPACA5, SPACA9, SPAG7, SPATC1, SPCS1, SPCS3, SPEN, SPEN-AS1, SPINK9, SPMIP4,
SPN, SPOP, SPPL2A, SPRED2, SPRTN, SPTLC1, SPTLC3, SRA1, SRD5A1, SRFBP1, SRSF10, SRSF2, SRSF9, STAP1, STIM1, STING1, STK11IP, STK4, STK40, STRADA, STX12, STX7, SUCNR1, SUPT16H, SUPT4H1,
SYK, SYNCRIP, SYNJ1, SYT11, SYTL1, SZT2, TAB2, TACC3, TADA3, TAF15, TAF5L, TAF7, TAL2, TALDO1, TAMALIN, TANK, TATDN1, TBC1D10B, TBC1D10C, TBC1D12, TBCC, TBCCD1, TBX6, TCIRG1, TCP1,
TDP1, TENT2, TERC, TESPA1, TFAM, TFAP4, TFB1M, TFB2M, TFG, THAP2, THAP5, THAP9, TICAM2, TIGD1, TIGD3, TIMELESS, TIMM8B, TIMM9, TIPE1, TLCD1, TLN1, TLR1, TLR6, TM2D1, TM2D3,
TM9SF1, TMA16, TMBIM1, TMBIM6, TMCO1, TMED5, TMEM116, TMEM131, TMEM131L, TMEM144, TMEM154, TMEM156, TMEM165, TMEM168, TMEM174, TMEM208, TMEM222, TMEM238, TMEM243, TMEM250, TMEM258, TMEM260, TMEM33, TMEM39A, TMPO,
TMPPE, TMSB10, TMT1A, TMX1, TNFSF13, TNFSF9, TNNI2, TOGARAM1, TOM1L2, TOMM40, TOMM40L, TOP3A, TOR1AIP1, TOR1B, TOR2A, TOR4A, TPD52L2, TPMT, TPPP3, TRAF3IP3, TRAFD1, TRAPPC10, TRAPPC12, TRAPPC14, TRAPPC4,
TRAPPC6B, TRAPPC8, TRAPPC9, TREML2, TRIM2, TRIM33, TRIM38, TRIM8, TRIP10, TRMT2A, TRMT6, TRPT1, TRPV2, TSEN54, TSG101, TSLIG1, TSPOAP1, TSSC4, TSSK6, TTC1, TTC23, TTC9C, TTYH2, TUBA1B, TUBA4A,
TUBA4B, TULP2, TUSC2, TWF1, TXNRD2, TYROBP, U2AF2, UBAC2, UBAC2-AS1, UBAP1, UBAP2L, UBE2E1, UBE2S, UBLCP1, UBN2, UBP1, UBR7, UBXN1, UBXN11, UBXN8, UCP2, UFC1, UFL1, UGGT1, UHRF2,
UMODL1, UNC93B1, UNK, UPF2, URB2, USE1, USF1, USP32, USP37, USP4, UTP18, UTP4, UVRAG, VAC14, VAMP5, VAMP8, VAV1, VCPIP1, VIRMA, VNN2, VPS16, VPS26A, VPS54, VPS8, VTA1,
VTI1A, VWA3B, WARS1, WASHC4, WBP2, WDFY4, WDHD1, WDR25, WDR43, WDR83, WDR86, WDR87, WFDC13, WFDC3, WIPI2, WNT1, WSCD2, XPO1, XPO7, XRCC5, XRN2, YARS1, YBEY, YDJC, YPEL3,
YRDC, YTHDF3, YWHAB, YWHAG, ZBED11, ZBED6, ZBTB1, ZBTB18, ZBTB25, ZBTB37, ZBTB46, ZBTB47, ZBTB5, ZBTB6, ZBTB7A, ZC2HC1A, ZC3H10, ZC3H11A, ZC3H12D, ZC3H7A, ZC3H8, ZCCHC8, ZDHHC5, ZDHHC6, ZEB1,
ZEB1-AS1, ZEB2, ZFAND2A, ZFAND3, ZFC3H1, ZFYVE26, ZGPAT, ZMIZ1, ZMYND12, ZNF100, ZNF175, ZNF182, ZNF185, ZNF219, ZNF224, ZNF225, ZNF226, ZNF230, ZNF234, ZNF235, ZNF24, ZNF251, ZNF252P, ZNF252P-AS1, ZNF267,
ZNF277, ZNF284, ZNF296, ZNF318, ZNF333, ZNF350, ZNF37A, ZNF396, ZNF397, ZNF430, ZNF45, ZNF460, ZNF484, ZNF485, ZNF497, ZNF506, ZNF512, ZNF518A, ZNF564, ZNF569, ZNF570, ZNF646, ZNF653, ZNF655, ZNF668,
ZNF675, ZNF684, ZNF766, ZNF768, ZNF770, ZNF780A, ZNF780B, ZNF788P, ZNF789, ZNF85, ZNF93, ZSWIM6, ZSWIM8, ZUP1, ZWILCH
